Organism: Homo sapiens
Source: Gene Ontology annotations
Aspect: cellular component
Evidence codes: IDA direct assay; IEA electronic annotation

Genes annotated directly (5):
- ZDHHC19 (zDHHC palmitoyltransferase 19): located in, IDA PMID:20074548
- EPPK1 (epiplakin 1): located in, IDA PMID:15671067
- SORL1 (sortilin related receptor 1): located in, IEA
- CELF1 (CUGBP Elav-like family member 1): located in, IDA PMID:18164289
- PDCL3 (phosducin like 3): located in, IDA PMID:26059764

GO term: perinucleolar compartment
The perinucleolar compartment (PNC) is a subnuclear structure associated with, but structurally distinct from, the nucleolus. The PNC contains large amounts of the heterogeneous nuclear ribonucleoprotein complex (hnRNP) called hnRNP 1 (PTB). Many RNA binding proteins as well as RNA polymerase III transcripts are highly enriched in this compartment. PTB and pol III transcripts are required for the integrity of the PNC.
Identifier: GO:0097356
Synonyms: perinucleolar region
Parent terms: is a cellular anatomical structure; part of nuclear lumen
